# dolichyl-phosphate beta-glucosyltransferase activity

Organism: Danio rerio
Source: Gene Ontology annotations
Aspect: molecular function
Evidence codes: IEA electronic annotation

Catalysis of the reaction: UDP-glucose + dolichyl phosphate = UDP + dolichyl beta-D-glucosyl phosphate.

Genes annotated directly (1):
- alg5 (ALG5 dolichyl-phosphate beta-glucosyltransferase): enables, IEA

Identifier: GO:0004581
Parent terms: is a UDP-glucosyltransferase activity
